Organism: Homo sapiens
Source: Harmonizome dataset GAD Gene-Disease Associations
Set type: disease
Association: gene-disease associations curated from genetic association studies
Measurement: genetic association by data aggregation from genome-wide association and other genetic association studies

Genes (16):
- HLA-B (major histocompatibility complex, class I, B)
- HLA-C (major histocompatibility complex, class I, C)
- KIR2DL1 (killer cell immunoglobulin like receptor, two Ig domains and long cytoplasmic tail 1)
- KIR2DL2 (killer cell immunoglobulin like receptor, two Ig domains and long cytoplasmic tail 2)
- KIR2DL3 (killer cell immunoglobulin like receptor, two Ig domains and long cytoplasmic tail 3)
- KIR2DL4 (killer cell immunoglobulin like receptor, two Ig domains and long cytoplasmic tail 4)
- KIR2DL5A (killer cell immunoglobulin like receptor, two Ig domains and long cytoplasmic tail 5A)
- KIR2DP1 (killer cell immunoglobulin like receptor, two Ig domains pseudogene 1)
- KIR2DS1 (killer cell immunoglobulin like receptor, two Ig domains and short cytoplasmic tail 1)
- KIR2DS3 (killer cell immunoglobulin like receptor, two Ig domains and short cytoplasmic tail 3)
- KIR2DS4 (killer cell immunoglobulin like receptor, two Ig domains and short cytoplasmic tail 4 (gene/pseudogene))
- KIR2DS5 (killer cell immunoglobulin like receptor, two Ig domains and short cytoplasmic tail 5)
- KIR3DL1 (killer cell immunoglobulin like receptor, three Ig domains and long cytoplasmic tail 1)
- KIR3DL3 (killer cell immunoglobulin like receptor, three Ig domains and long cytoplasmic tail 3)
- KIR3DP1 (killer cell immunoglobulin like receptor, three Ig domains pseudogene 1)
- KIR3DS1 (killer cell immunoglobulin like receptor, three Ig domains and short cytoplasmic tail 1)

Gene list: acute gvhd
disease cluster belonging to disease group immune (Genetic Association Database)
